Organism: Homo sapiens
Source: Harmonizome dataset Sanger Dependency Map Cancer Cell Line Proteomics
Set type: cell line
Association: gene-cell line associations by differential expression of genes across cell lines
Measurement: protein expression by mass spectrometry

Higher abundance (99):
ABAT ACTL6A ACTR1B ACYP1 ALDH9A1 ATP6V1H BKGD BUD31 CALB2 CAND1 CBX1 CDYL CELF1 CHAMP1 CHD4 CHMP1B CIRBP CKAP2 CKB CLDN12 CMAS CPSF7 DDB1 DDX39A DDX39B
DEK DIS3 DLG3 ENO2 FAM76B GDI1 GGH GTF2A2 HCFC1 HDAC2 HDHD2 HMGB3 HMGN2 HTATSF1 KAT7 KDM1A LIG3 MEAF6 MSH2 MSH6 MTA1 MTCL2 NRF1 NUDT21 OR4K3
PABPC3 PABPC4 PAFAH1B3 PDS5B PEX6 PHIP POGZ PPME1 PPP2R5E PSIP1 PTBP1 PTMS RAD21 RBM4B RCC2 RING1 RPRD1A RSF1 RTN3 SAMD1 SCAF4 SMARCD1 SMC1A SMC3 SMCHD1
SMS SPIN1 SRSF4 SRSF5 SSRP1 STAG2 STK24 SUPT16H SYNE2 TAGLN3 TARDBP THYN1 TMX4 TUBB2B TUBB4A UBL5 UBR7 USP11 USP7 VPS72 WBP11 XRCC1 YLPM1 ZMYM3

Lower abundance (100):
- ACYP2 (acylphosphatase 2)
- AHNAK (AHNAK nucleoprotein)
- ANXA11 (annexin A11)
- ARHGEF40 (Rho guanine nucleotide exchange factor 40)
- ARPC1B (actin related protein 2/3 complex subunit 1B)
- ASMTL (acetylserotonin O-methyltransferase like)
- BAG2 (BAG cochaperone 2)
- BICD2 (BICD cargo adaptor 2)
- BRINP2 (BMP/retinoic acid inducible neural specific 2)
- CAST (calpastatin)
- CAT (catalase)
- CHID1 (chitinase domain containing 1)
- CNN2 (calponin 2)
- COA6 (cytochrome c oxidase assembly factor 6)
- COX6A1 (cytochrome c oxidase subunit 6A1)
- CPOX (coproporphyrinogen oxidase)
- CTSC (cathepsin C)
- DCAF13 (DDB1 and CUL4 associated factor 13)
- DDX19A (DEAD-box helicase 19A)
- DDX21 (DExD-box helicase 21)
- DHODH (dihydroorotate dehydrogenase (quinone))
- DNAJA3 (DnaJ heat shock protein family (Hsp40) member A3)
- DNPEP (aspartyl aminopeptidase)
- DOCK10 (dedicator of cytokinesis 10)
- DSG2 (desmoglein 2)
- EHD2 (EH domain containing 2)
- ENG (endoglin)
- ERI1 (exoribonuclease 1)
- ERP44 (endoplasmic reticulum protein 44)
- ETFA (electron transfer flavoprotein subunit alpha)
- ETFB (electron transfer flavoprotein subunit beta)
- FAHD2A (fumarylacetoacetate hydrolase domain containing 2A)
- FNDC3B (fibronectin type III domain containing 3B)
- FZD6 (frizzled class receptor 6)
- GLUD1 (glutamate dehydrogenase 1)
- GNG12 (G protein subunit gamma 12)
- GNG5 (G protein subunit gamma 5)
- GPATCH4 (G-patch domain containing 4 (gene/pseudogene))
- GRB7 (growth factor receptor bound protein 7)
- GRPEL1 (GrpE like 1, mitochondrial)
- GSTK1 (glutathione S-transferase kappa 1)
- GTPBP4 (GTP binding protein 4)
- HACL1 (2-hydroxyacyl-CoA lyase 1)
- HMOX2 (heme oxygenase 2)
- HSD17B8 (hydroxysteroid 17-beta dehydrogenase 8)
- ITGAV (integrin subunit alpha V)
- KATNA1 (katanin catalytic subunit A1)
- LOC105376171
- MALSU1 (mitochondrial assembly of ribosomal large subunit 1)
- MCCC2 (methylcrotonyl-CoA carboxylase subunit 2)
- MRPS14 (mitochondrial ribosomal protein S14)
- MRPS15 (mitochondrial ribosomal protein S15)
- MRPS16 (mitochondrial ribosomal protein S16)
- MRPS18B (mitochondrial ribosomal protein S18B)
- MRPS26 (mitochondrial ribosomal protein S26)
- MRPS6 (mitochondrial ribosomal protein S6)
- MT-ATP8 (mitochondrially encoded ATP synthase 8)
- MYBBP1A (MYB binding protein 1a)
- MYO1E (myosin IE)
- N4BP1 (NEDD4 binding protein 1)
- NDUFAF2 (NADH:ubiquinone oxidoreductase complex assembly factor 2)
- NFKBIB (NFKB inhibitor beta)
- NOC4L (nucleolar complex associated 4 homolog)
- NOP14 (NOP14 nucleolar protein)
- NOP16 (NOP16 nucleolar protein)
- PAGR1 (PAXIP1 associated glutamate rich protein 1)
- PDE3A (phosphodiesterase 3A)
- PEX3 (peroxisomal biogenesis factor 3)
- PFKFB3 (6-phosphofructo-2-kinase/fructose-2,6-biphosphatase 3)
- PIK3R1 (phosphoinositide-3-kinase regulatory subunit 1)
- PLSCR1 (phospholipid scramblase 1)
- PXN (paxillin)
- REXO2 (RNA exonuclease 2)
- RPS27L (ribosomal protein S27 like)
- RRAS (RAS related)
- RRP12 (ribosomal RNA processing 12 homolog)
- RRS1 (regulator of ribosome synthesis 1)
- S100A11 (S100 calcium binding protein A11)
- SDAD1 (SDA1 domain containing 1)
- SIRT5 (sirtuin 5)
- SLC1A5 (solute carrier family 1 member 5)
- SLC35B2 (solute carrier family 35 member B2)
- SMYD5 (SMYD family member 5)
- SORBS3 (sorbin and SH3 domain containing 3)
- STK10 (serine/threonine kinase 10)
- STX8 (syntaxin 8)
- SUCLG2 (succinate-CoA ligase GDP-forming subunit beta)
- SUPT20HL1 (SUPT20H like 1)
- TBL3 (transducin beta like 3)
- TMF1 (TATA element modulatory factor 1)
- TMOD3 (tropomodulin 3)
- TNS3 (tensin 3)
- TPBG (trophoblast glycoprotein)
- TRMU (tRNA mitochondrial 2-thiouridylase)
- UBE2G2 (ubiquitin conjugating enzyme E2 G2)
- VDAC1 (voltage dependent anion channel 1)
- WSCD1 (WSC domain sialate O sulfotransferase 1)
- WWP2 (WW domain containing E3 ubiquitin protein ligase 2)
- XRCC4 (X-ray repair cross complementing 4)
- ZNF217 (zinc finger protein 217)

Set: NCI-H2141
cell line derived from Small Cell Lung Carcinoma Metastasis (Cell Model Passports, SIDM00699)
Link: https://cellmodelpassports.sanger.ac.uk/passports/SIDM00699
